Organism: Homo sapiens
Source: DisGeNET, all sources
Class: Neoplastic Process

Score below 0.1, mostly text-mined (35):
- NKX2-1 (NK2 homeobox 1)
- TTF1 (transcription termination factor 1)
- BRD2 (bromodomain containing 2)
- AKT1 (AKT serine/threonine kinase 1)
- BRAF (B-Raf proto-oncogene, serine/threonine kinase)
- DNMT1 (DNA methyltransferase 1)
- DNMT3B (DNA methyltransferase 3 beta)
- EPHB2 (EPH receptor B2)
- ETV5 (ETS variant transcription factor 5)
- EWSR1 (EWS RNA binding protein 1)
- FAT1 (FAT atypical cadherin 1)
- FSHR (follicle stimulating hormone receptor)
- GDNF (glial cell derived neurotrophic factor)
- GJA1 (gap junction protein alpha 1)
- PABPC3 (poly(A) binding protein cytoplasmic 3)
- PIK3CA (phosphatidylinositol-4,5-bisphosphate 3-kinase catalytic subunit alpha)
- PIK3CB (phosphatidylinositol-4,5-bisphosphate 3-kinase catalytic subunit beta)
- PIK3CD (phosphatidylinositol-4,5-bisphosphate 3-kinase catalytic subunit delta)
- PIK3CG (phosphatidylinositol-4,5-bisphosphate 3-kinase catalytic subunit gamma)
- MAPK1 (mitogen-activated protein kinase 1)
- S100A1 (S100 calcium binding protein A1)
- S100B (S100 calcium binding protein B)
- SPARC (secreted protein acidic and cysteine rich)
- SPP1 (secreted phosphoprotein 1)
- RANBP3 (RAN binding protein 3)
- PROM1 (prominin 1)
- BPY2 (basic charge Y-linked 2)
- PABPC1 (poly(A) binding protein cytoplasmic 1)
- DDX4 (DEAD-box helicase 4)
- NDRG2 (NDRG family member 2)
- PABPC1L (poly(A) binding protein cytoplasmic 1 like)
- MIR125B2 (microRNA 125b-2)
- MIR221 (microRNA 221)
- MIR26B (microRNA 26b)
- CD24 (CD24 molecule)

Disease: Spindle Cell Oncocytoma of the Adenohypophysis
UMLS: C2986561
